# cytolytic granule membrane

Organism: Macaca mulatta
Source: Gene Ontology annotations
Aspect: cellular component
Evidence codes: IEA electronic annotation

The lipid bilayer surrounding the cytolytic granule.

Genes annotated directly (4):
- LAMP1 (lysosomal associated membrane protein 1): located in, IEA
- ARL8B (ADP ribosylation factor like GTPase 8B): located in, IEA
- STXBP2 (syntaxin binding protein 2): is active in, IEA
- NKG7 (natural killer cell granule protein 7): located in, IEA

Identifier: GO:0101004
Parent terms: is a lysosomal membrane; part of cytolytic granule
